# Porphyrin metabolism

Organism: Homo sapiens
Source: EHMN, ConsensusPathDB

Genes (34):
ABCC1, ALAS1, ALAS2, CPOX, DBI, FECH, HCCS, HMOX1, KL, PPOX, SLC1A4, SLC1A5, SLC32A1, SLC36A1, SLC38A4, SLC38A5, SLC46A1, SLCO1B1, SLCO1B3, UGT1A1, UGT1A10, UGT1A3, UGT1A4, UGT1A5, UGT1A6,
UGT1A7, UGT1A9, UGT2B10, UGT2B11, UGT2B15, UGT2B17, UGT2B28, UGT2B4, UGT2B7
